# CTP metabolic process

Organism: Mus musculus
Source: Gene Ontology annotations
Aspect: biological process
Evidence codes: IBA biological aspect of ancestor; ISO sequence orthology; ISS sequence or structural similarity

The chemical reactions and pathways involving CTP, cytidine triphosphate.

Genes annotated directly (2):
- Entpd4 (ectonucleoside triphosphate diphosphohydrolase 4): involved in, ISS; IBA; ISO
- Entpd7 (ectonucleoside triphosphate diphosphohydrolase 7): involved in, IBA

Further genes annotated to more specific terms (16):
- Cad (carbamoyl-phosphate synthetase 2, aspartate transcarbamylase, and dihydroorotase)
- Cmpk1 (cytidine/uridine monophosphate kinase 1)
- Umps (uridine monophosphate synthetase)
- Dhodh (dihydroorotate dehydrogenase)
- Uck2 (uridine-cytidine kinase 2)
- Nme6 (NME/NM23 nucleoside diphosphate kinase 6)
- Nme9 (NME/NM23 family member 9)
- Nme4 (NME/NM23 nucleoside diphosphate kinase 4)
- Uck1 (uridine-cytidine kinase 1)
- Ctps2 (cytidine 5'-triphosphate synthase 2)
- Nme1 (NME/NM23 nucleoside diphosphate kinase 1)
- Nme2 (NME/NM23 nucleoside diphosphate kinase 2)
- Nme7 (NME/NM23 family member 7)
- Ctps1 (cytidine 5'-triphosphate synthase 1)
- Nme5 (NME/NM23 family member 5)
- Nme3 (NME/NM23 nucleoside diphosphate kinase 3)

Identifier: GO:0046036
Synonyms: CTP metabolism
Parent terms: is a nucleoside triphosphate metabolic process; is a pyrimidine ribonucleoside triphosphate metabolic process; is a pyrimidine ribonucleotide metabolic process
Child terms with annotated genes: CTP biosynthetic process (16); CTP catabolic process (1)
